GO term: meiotic DNA double-strand break processing
Species: Xenopus tropicalis
Database: Gene Ontology annotations
Description: The cell cycle process in which the 5' to 3' exonucleolytic resection of the DNA at the site of the break to form a 3' single-strand DNA overhang occurs. This takes place during meiosis.
Identifier: GO:0000706
Parent terms: is a DNA double-strand break processing; is a meiotic cell cycle process
Child terms with annotated genes: meiotic DNA double-strand break processing involved in reciprocal meiotic recombination (1)
Aspect: biological process
Evidence codes: IBA biological aspect of ancestor

Genes annotated directly (1):
- spo11 (SPO11 initiator of meiotic double strand breaks): involved in, IBA

Further genes annotated to more specific terms (1):
six6os1
